Organism: Mus musculus
Source: singleCellBase
Tissue: Retina

Markers, PMID 31493975 (1):
Nrxn3

Cell type: Non-rods, Retina
Papers: Nucleome Dynamics during Retinal Development
